# acetylcholine-mediated vasodilation involved in regulation of systemic arterial blood pressure

Organism: Rattus norvegicus
Source: Gene Ontology annotations
Aspect: biological process
Evidence codes: ISO sequence orthology

The process in which acetylcholine signaling causes vasodilation, resulting in a change in blood pressure.

Genes annotated directly (1):
- Sod2 (superoxide dismutase 2): acts upstream of or within, ISO

Identifier: GO:0003069
Synonyms: vasodilation by acetylcholine involved in regulation of systemic arterial blood pressure
Parent terms: is a negative regulation of systemic arterial blood pressure; is a vasodilation; part of regulation of systemic arterial blood pressure by acetylcholine
